Organism: Rattus norvegicus
Source: miEAA, miRWalk GO mature

microRNAs (3):
- rno-miR-1-3p
- rno-miR-15b-5p
- rno-miR-16-5p

microRNA set: GO0046688 response to copper ion
